Organism: Caenorhabditis elegans
Source: WormEnrichr library Phenotypes WormBase 2018
Set type: genes associated with a phenotype

Genes (48):
- abi-1 (SH3 domain-containing protein)
- act-5 (Actin)
- apr-1 (Adenomatous polyposis coli protein;Adenomatous polyposis coli protein-related protein 1)
- arx-2 (Actin-related protein 2)
- C08F8.10 (ncRNA)
- cbp-1 (Protein cbp-1)
- cdc-25.1 (M-phase inducer phosphatase cdc-25.1)
- clec-178 (C-type lectin domain-containing protein)
- crb-1 (uncharacterized protein)
- cye-1 (G1/S-specific cyclin-E)
- dlg-1 (Disks large homolog 1)
- dsh-2 (DiSHevelled related)
- elt-2 (Transcription factor elt-2)
- end-1 (GATA-type domain-containing protein)
- end-3 (GATA-type domain-containing protein)
- erm-1 (Moesin/ezrin/radixin homolog 1)
- F11C7.6 (UPF0506 domain-containing protein;Venom protein)
- frk-1 (Fer-related kinase 1)
- gex-2 (Cytoplasmic FMR1-interacting protein homolog)
- gld-2 (Poly(A) RNA polymerase gld-2;polynucleotide adenylyltransferase)
- gld-3 (Defective in germ line development protein 3)
- hda-1 (Histone deacetylase 1)
- hmp-1 (Alpha-catenin-like protein hmp-1;Vinculin)
- ire-1 (Serine/threonine-protein kinase;non-specific serine/threonine protein kinase)
- let-413 (PDZ domain-containing protein;Protein Scribble homolog let-413)
- lev-11 (Levamisole resistant protein 11;Tropomyosin;Tropomyosin isoforms a/b/d/f;Tropomyosin isoforms c/e)
- lin-12 (lin-12/Notch intracellular domain)
- lin-53 (putative histone-binding protein lin-53)
- lit-1 (Serine/threonine kinase NLK)
- lrr-1 (PIF1/LRR1 pleckstrin homology domain-containing protein)
- mig-5 (Segment polarity protein dishevelled homolog mig-5)
- mom-2 (Protein mom-2)
- mom-5 (Protein mom-5)
- neg-1 (Negative Effect on Gut development)
- nhr-67 (Nuclear hormone receptor family member nhr-67)
- pek-1 (Eukaryotic translation initiation factor 2-alpha kinase pek-1)
- pop-1 (Protein pop-1)
- pos-1 (RNA-binding protein pos-1)
- rba-1 (putative histone-binding protein rba-1)
- rev-1 (DNA repair protein REV1)
- rpn-8 (26S proteasome non-ATPase regulatory subunit 7)
- skn-1 (BZIP domain-containing protein;Protein skinhead-1)
- src-1 (Tyrosine protein-kinase src-1)
- tap-1 (TGF-beta-activated kinase 1 and MAP3K7-binding protein 1)
- ulp-2 (Ubiquitin-like protease 2;Ubiquitin-like protease family profile domain-containing protein)
- wrm-1 (Armadillo repeat-containing protein wrm-1)
- xbp-1 (X-box-binding protein 1)
- xpo-1 (Exportin-1 C-terminal domain-containing protein;Importin N-terminal domain-containing protein)

Gene list: intestinal development variant WBPhenotype:0000708
